GO term: toll-like receptor 2 signaling pathway
Species: Macaca mulatta
Database: Gene Ontology annotations
Description: The series of molecular signals initiated by a ligand binding to toll-like receptor 2.
Identifier: GO:0034134
Synonyms: TLR2 signaling pathway; toll-like receptor 2 signalling pathway
Parent terms: is a cell surface toll-like receptor signaling pathway
Aspect: biological process
Evidence codes: IBA biological aspect of ancestor; IEA electronic annotation

Genes annotated directly (4):
- IRAK1 (interleukin 1 receptor associated kinase 1): involved in, IEA; IBA
- TNIP2 (TNFAIP3 interacting protein 2): involved in, IBA; IEA
- TLR2 (toll like receptor 2): involved in, IEA
- PIK3AP1 (phosphoinositide-3-kinase adaptor protein 1): involved in, IEA
